MAP2K7
Homo sapiens, Harmonizome dataset MSigDB Cancer Gene Co-expression Modules

mitogen-activated protein kinase kinase 7. The protein encoded by this gene is a dual specificity protein kinase that belongs to the MAP kinase kinase family. This kinase specifically activates MAPK8/JNK1 and MAPK9/JNK2, and this kinase itself is phosphorylated and activated by MAP kinase kinase kinases including MAP3K1/MEKK1, MAP3K2/MEKK2,MAP3K3/MEKK5, and MAP4K2/GCK. This kinase is involved in the signal transduction mediating the cell responses to proinflammatory cytokines, and environmental stresses. Alternative splicing results in multiple transcript variants. [provided by RefSeq, Jul 2014] (NCBI Entrez Gene Database, 5609)

Link: http://www.broadinstitute.org/gsea/msigdb/cards/MORF_MAP2K7
Set type: co-expressed gene
Association: gene-gene associations by co-expression of genes across collections of microarray samples
Measurement: gene expression by microarray or RNA-seq

Genes (184):
TANC2, ZNF157, POU6F2, GPR171, PSD, FZD5, IFNA1, PLPPR4, RXRG, POLR1HASP, NR1I2, DNAJC22, LECT2, CLCN3, DNAJC16, SULT4A1, LRP4, RORB, MPZL1, ABO, ITIH3, LILRA4, CTSB, PDE6A, NPAS2,
DRD1, GRIK1, LDB3, ATF2, ATXN3, SERPINA4, PDE4D, CBLN1, NR3C2, TMEM26, IFNW1, SRPK3, SFRP4, JRKL, MON2, STARD5, HCRTR2, MAP2, AOC4P, CAMK4, CDH8, TACC2, RAD51D, IL7, SUPT3H,
SIX6, ZSCAN26, SLC46A3, HSD3B2, TENM4, BRD4, STAC, APOBEC1, ATP8A2, OR2B6, LILRA1, IL4, HOXB7, RGS7, CRHR1, RYR3, HOXC11, GCA, ITGBL1, ABCB1, IFNA14, ZNF202, ZBTB40, PAX7, SLC4A4,
DDI2, PHOX2B, PSG1, SLC14A2, REPS2, FOSL1, AMMECR1, SLC15A1, LGI1, GPR19, MINDY2, PHLDB1, SPAG11B, KPNA1, CEP162, NEB, ADAMTSL3, GCM1, GYS2, JADE3, PTPRR, CA3, S100A5, COL8A1, CPB2,
RB1CC1, SPA17, NTNG2, C6, GABRB2, FAM153B, MASP2, PAX6, TSHB, ANXA10, MAGEA9, MAP2K7, KLRC4, MYT1, ERCC4, ULK2, ATP4B, KCNA5, SLC17A1, SLC6A4, PVR, CADM4, SPRR2C, OR10H3, PLXNA3,
KRT2, IPO9, SOX11, TBX19, OR7A5, MC5R, ZBTB14, CDH4, COL19A1, SLC17A3, FSHR, NPFF, ZNF132, COLGALT2, RREB1, MDM2, SLC6A2, ROR2, PHF10, FGA, POLR2K, SIM2, SOCS6, NHEJ1, CTRL,
RNF24, AKAP3, MAGEA8, GLRA3, HTR1E, HNF1A, EDIL3, ST8SIA1, CMKLR2, GPR15, DMD, FGF18, CALN1, TNK1, EPHB2, PART1, RBBP7, PPM1E, F2RL1, ADAM20, GNG4, GJB5, KRT34, FLJ16124, TTTY1,
TBXT, CDC73, PCM1, SMYD3, DGCR5, VIP, COX6A2, EXOC4, TRIO
